# Thrombocytopenia essential

Organism: Homo sapiens
Source: Enrichr library Rare Diseases GeneRIF ARCHS4 Predictions
Set type: genes associated with a disease
Resource: https://www.ncbi.nlm.nih.gov/gene/about-generif

Genes (200):
CMTM5, GNAI2, P2RX1, TMEM127, WDR1, TUBB1, MYO9B, WIPF1, SKAP2, DDX11L9, ARHGAP45, RASA3, WBP2, ARPC1B, PARP10, PTCRA, FURIN, RNF19B, LCP2, RIN3, MOB3C, TMEM140, OGFR, SPX, PTPN18,
PPBPP2, RGS18, LITAF, NFKB2, PIK3R5, PCGF5, AQP10, GPX1, LY6G6F, CEBPB, LAPTM5, GRAP2, RASSF5, PF4, IKBKG, UNC13D, ANO6, CD4, TNFRSF14, DDX11L2, MAPKAPK2, ELF4, TAP1, TGFB1, HCK,
GP1BA, OAZ1, RP11-1180F24.1, CTSA, CAVIN2, TNFAIP2, AQP9, STXBP2, TRIM40, FERMT3, RHOG, PPBP, ALOX12, RAB27B, STOM, GP9, GPSM3, MSN, NOD2, TMBIM1, PIK3AP1, MAP3K7CL, RGS10, TRIM25, FMNL1,
XK, CLEC1B, SMAP2, CD68, TSPAN33, CCND3, SIGLEC9, TNFRSF1B, ARRB2, PIM3, NUCB1, PLCB2, SCGB1C1, RELB, TPP1, OSCAR, FAXDC2, ELOVL7, NCBP2L, GP6, EHBP1L1, FCER1G, PPP1R18, CYTH1, HCLS1,
LILRB2, HLA-A, R3HDM4, TAGLN2, BEND2, ITGAX, DAPP1, AKAP19, CTDSP1, TLR2, PILRA, MFAP3L, BCL3, HELZ2, NCOA4, NFKB1, RPS6KA1, ARAP1, KIF28P, ADGRE5, PTGS1, SMOX, PLEKHO1, PACSIN2, STAT6,
CD226, NAT8B, TREML3P, SBNO2, SELP, IRAK2, TRAF1, ITGA2B, GBP2, MPP1, CETP, MARCHF2, MBNL1, TLN1, LYN, MAX, PLEK, VASP, SCGB1C2, MGAT1, ARHGAP27, STK40, DDX11L1, LILRB3, ZC3H12A,
MMD, STAT5A, ADGRE1, PRKCD, ZNF185, NINJ1, MAN2B1, CABP5, TBXAS1, CXCR2P1, RP11-578F21.9, TICAM1, UBA7, GFI1B, RUFY1, ADORA2A, AP5B1, MINDY1, THEMIS2, RSU1, HLA-E, MPIG6B, LGALS9, ACRBP, NCF2,
P2RY12, SLFN14, DDX11L10, PF4V1, GGTA1P, ADGRE2, TCIRG1, PSTPIP2, PTPRJ, ITGB3, TYMP, TNIP1, LIMS1, TREML1, GRAMD1A, STX11, CTD-3214H19.16, GMIP, MAP2K3, H2AC6, IL10RA, SQOR, ACSL1, DOK2, EHD1
